microRNA set: NPM1
Species: Homo sapiens
Database: miEAA, NPInter precursor

microRNAs (5):
hsa-mir-196a-2, hsa-mir-191, hsa-mir-421, hsa-mir-598, hsa-mir-320a
